GO term: phosphatidylinositol bisphosphate binding
Species: Macaca mulatta
Database: Gene Ontology annotations
Description: Binding to phosphatidylinositol bisphosphate.
Identifier: GO:1902936
Parent terms: is a anion binding
Child terms with annotated genes: phosphatidylinositol-4,5-bisphosphate binding (66); phosphatidylinositol-3,4-bisphosphate binding (21); phosphatidylinositol-3,5-bisphosphate binding (27)
Aspect: molecular function
Evidence codes: IBA biological aspect of ancestor; IEA electronic annotation

Genes annotated directly (1):
- PIRT (phosphoinositide interacting regulator of transient receptor potential channels): enables, IBA; IEA

Genes annotated directly: enables, IEA (4):
ADAP1, ADAP2, KCNH1, LAPTM4B

Genes annotated directly: enables, IBA (5):
TTPA RLBP1 TTPAL CLVS1 CLVS2

Further genes annotated to more specific terms (88):
ACAP2, ACTN2, AKT1, ALOX15, AMER1, AMER2, ANXA2, ARAP3, ATP13A2, AVIL, CAPG, CGAS, COMMD1, DAPP1, DEFB4, DNM1, DNM2, EXOC1, EXOC7, FCHO2, FCHSD1, FCHSD2, FLII, FRMPD4, FZD7,
GBF1, GRAMD2A, GSDMA, GSDMC, GSDMD, GSDME, GSN, HIP1, HIP1R, JPH2, KCNJ1, KCNJ2, KCNQ1, KRIT1, LDLRAP1, LOC695267, LOC703257, MAPKAP1, MARK1, MTSS2, MYO1B, MYO1G, NCF1, PFN1, PHLDA3,
PICALM, PLA2G4E, PLCB1, PLCD1, PLCZ1, PLEK, PLEK2, PLEKHA1, PLEKHA2, PLEKHA4, PLEKHA5, RAB35, RAG2, RS1, SCIN, SDCBP, SDCBP2, SESTD1, SH3PXD2B, SNAP91, SNX14, SNX18, SNX20, SNX21, STING1,
SYT5, SYT9, TLR9, TPCN1, TPCN2, TULP1, TWF1, VIL1, VILL, WDR45B, WIPI1, WIPI2, ZFYVE1
